microRNA set: Irak2
Species: Mus musculus
Database: miEAA, miRTarBase mature

microRNAs (6):
mmu-miR-10a-5p, mmu-miR-10b-5p, mmu-miR-146a-5p, mmu-miR-3082-5p, mmu-miR-339-5p, mmu-miR-706
